GO term: deoxyribonuclease inhibitor activity
Species: Homo sapiens
Database: Gene Ontology annotations
Description: Binds to and stops, prevents or reduces the activity of deoxyribonuclease.
Identifier: GO:0060703
Parent terms: is a nuclease inhibitor activity
Aspect: molecular function
Evidence codes: IEA electronic annotation; IMP mutant phenotype

Genes annotated directly (1):
- DFFA (DNA fragmentation factor subunit alpha): enables, IMP (has input DFFB) PMID:19944011; IEA
